Set: ap-2 adaptor complex
Species: Homo sapiens
Database: Harmonizome dataset COMPARTMENTS Curated Protein Localization Evidence Scores
Description: A heterotetrameric AP-type membrane coat adaptor complex that consists of alpha, beta2, mu2 and sigma2 subunits, and links clathrin to the membrane surface of a vesicle; vesicles with AP-2-containing coats are normally found primarily near the plasma membrane, on endocytic vesicles. In at least humans, the AP-2 complex can be heterogeneric due to the existence of multiple subunit isoforms encoded by different alpha genes (alphaA and alphaC). (Gene Ontology, GO_0030122)
Set type: cellular component
Association: protein-cellular component associations by integrating evidence from manual literature curation
Measurement: association by literature curation

Genes (4):
AP2A1 AP2S1 SGIP1 EPS15
